# phospholipid biosynthetic process (GO:0008654)

Organism: Caenorhabditis elegans
Source: WormEnrichr library Coexpression Predicted GO Biological Process 2018
Set type: genes predicted for the term from their co-expression with genes already linked to it

Genes (200):
abhd-3.1, acl-11, acl-2, acl-3, air-1, algn-8, aos-1, app-1, asb-1, atx-3, B0041.5, C04B4.2, C11D2.4, C11D2.7, C17G10.1, C34C12.8, C47E12.2, cblc-1, ccnk-1, cgt-3, chin-1, ciao-1, clk-1, clpp-1, cogc-3,
coq-2, coq-5, cox-15, cox-17, cpb-3, cpna-3, cri-3, ctns-1, cutc-1, cyb-2.1, cyb-2.2, cyp-31A3, daf-41, ddl-3, dhhc-3, dhhc-6, djr-1.1, dnj-21, dro-1, edc-3, eif-2A, eif-3.F, eif-3.K, erfa-3, erl-1,
exo-3, exos-4.2, F10B5.2, F25B4.7, F30F8.9, F40F8.1, F45G2.8, F45G2.9, F52C12.2, fars-1, fdps-1, fsn-1, gld-3, gna-2, got-2.2, gpd-1, gpd-4, gsy-1, gtf-2H3, haf-3, him-3, his-74, hmg-12, hop-1, hpr-17,
hrdl-1, htip-2, hxk-1, ima-2, immp-2, inx-14, inx-22, kars-1, let-754, lpd-8, mals-1, marc-3, mdt-20, meg-1, meg-2, metl-1, mex-1, mex-5, mex-6, mrpl-10, mrpl-23, mrpl-41, mrps-2, mrps-21, mtcu-1,
mtrf-1L, mut-14, mutd-1, mxl-1, natb-1, ndx-4, nepr-1, nmrk-1, nos-1, npp-22, nra-2, odr-8, oma-2, ooc-3, pak-2, pas-1, pas-2, pas-3, pas-4, pas-5, pas-7, pbs-2, pbs-3, pbs-4, pbs-5,
pbs-6, pbs-7, pfn-1, pgap-1, pgm-3, pgs-1, phb-2, popl-5, popl-7, pos-1, prmt-5, psme-3, ptr-2, puf-3, puf-5, puf-6, pzf-1, R74.7, rab-6.1, rad-8, ran-3, ran-4, rheb-1, rml-1, rnf-5,
rpn-11, rpn-5, rpn-9, rpt-1, rpt-2, rpt-3, sir-2.4, snpc-1.2, sod-2, spn-4, spr-2, sqv-7, srdf-3, such-1, sucl-2, sun-1, swah-1, szy-4, T09F3.2, T27F6.6, taf-13, tbp-1, tdpt-1, tmem-208, tpk-1,
trpp-3, trx-4, tsen-34, tsen-54, tufm-2, uba-1, upp-1, usip-1, vacl-14, vps-22, vps-26, wago-4, Y116A8C.30, Y39B6A.34, Y48B6A.13, Y53G8AR.5, Y54E10BR.2, Y74C10AL.2, zif-1, zipt-1, zipt-11, zipt-7.1, ZK632.12, zwl-1, zyg-11
